# ALG1

Organism: Homo sapiens
Source: miEAA, miRTarBase mature

microRNAs (72):
- hsa-miR-7155-3p
- hsa-miR-3675-3p
- hsa-miR-361-3p
- hsa-miR-4772-3p
- hsa-miR-1250-3p
- hsa-miR-1297
- hsa-miR-216a-5p
- hsa-miR-876-5p
- hsa-miR-1306-5p
- hsa-miR-223-5p
- hsa-miR-6771-3p
- hsa-miR-4716-5p
- hsa-miR-4465
- hsa-miR-4732-5p
- hsa-miR-548z
- hsa-miR-424-3p
- hsa-miR-4662a-5p
- hsa-miR-3136-3p
- hsa-miR-2113
- hsa-miR-6783-3p
- hsa-miR-660-3p
- hsa-miR-6736-3p
- hsa-miR-3679-3p
- hsa-miR-5089-5p
- hsa-miR-4435
- hsa-miR-6499-3p
- hsa-miR-642b-5p
- hsa-miR-548aq-3p
- hsa-miR-548ae-3p
- hsa-miR-5697
- hsa-miR-6844
- hsa-miR-939-3p
- hsa-miR-891a-3p
- hsa-miR-5693
- hsa-miR-504-3p
- hsa-miR-24-3p
- hsa-miR-4684-5p
- hsa-miR-3167
- hsa-miR-548j-3p
- hsa-miR-3187-3p
- hsa-miR-1304-3p
- hsa-miR-588
- hsa-miR-548bb-3p
- hsa-miR-548h-3p
- hsa-miR-19a-3p
- hsa-miR-548d-3p
- hsa-miR-6852-5p
- hsa-miR-548s
- hsa-miR-548ah-3p
- hsa-miR-197-3p
- hsa-miR-4781-3p
- hsa-miR-4717-3p
- hsa-miR-4701-5p
- hsa-miR-26a-5p
- hsa-miR-548ac
- hsa-miR-548x-3p
- hsa-miR-4755-3p
- hsa-miR-1322
- hsa-miR-122-5p
- hsa-miR-548am-3p
- hsa-miR-548aj-3p
- hsa-miR-6890-3p
- hsa-miR-1343-3p
- hsa-miR-5698
- hsa-miR-26b-5p
- hsa-miR-6742-3p
- hsa-miR-6787-3p
- hsa-miR-3135b
- hsa-miR-1272
- hsa-miR-143-5p
- hsa-miR-19b-3p
- hsa-miR-6832-5p
